Organism: Homo sapiens
Source: ChEA3 tissue library, heart
Content: genes co-expressed with the factor in samples of this tissue

Co-expressed genes (300):
TAF2, SMG8, ZFP1, DCLRE1C, ZNF2, POLR1B, DHX40, PPWD1, COP1, ZKSCAN5, CDC27, PACRGL, MED23, RNGTT, SMC6, PPP1R21, IFT74, RBBP5, ZNF229, ZNF285, LEMD3, CHM, AP3B1, TTC12, AIRIM,
EXOC2, MYNN, TUBGCP5, GLMN, ZNF510, NEMP2, PMS2, METTL4, FAM76B, ZNF879, ZNF461, ZNF182, SNIP1, CNOT6, B3GALNT2, PARN, GDAP1, RPS6KC1, SUPT20H, ZNF221, ZNF700, TTC13, SKIC3, INTS8, THUMPD2,
ZNF250, NEK11, RNF111, PLRG1, ZNF135, RELCH, INTS14, TSLIG2, LTN1, CEP290, NCBP1, TRAPPC8, RSPRY1, UTP25, CDKN2AIP, CSNK1G3, ZNF223, ZFP82, NOL8, SLC10A7, MBIP, GTF3C3, ZNF235, BBS7, MAP4K3,
RIT1, MSH3, ZNF420, TCF12, WDR19, HLTF, HDAC8, AGPS, UPF2, STAG1, WDR75, TBC1D5, FRRS1, SCFD1, PIGF, SLC24A1, CTR9, PUS10, DNAJC24, HECTD2, DNAJC13, ZNF234, DZANK1, USP48, PIK3C3,
RIOK2, ALKBH8, ZNF343, GEMIN5, PMS1, ZNF561, PRPF4, ELP3, TIMM10B, CENPI, CDK8, ZNF846, ZRANB3, ZNF146, S100PBP, COG2, LCA5, FAM13B, ZBTB14, SPTLC2, BIVM-ERCC5, FKTN, ZNF222, RUFY2, RABEP1,
PARP11, ZNF418, COG3, SNX4, ENOX1, LZTFL1, CEP44, IMPACT, BLTP2, RECQL, ZFP14, UTP15, MIER1, PPP4R1L, HELQ, NHEJ1, TPP2, NSMAF, EXTL2, AREL1, LRRC27, APPL2, IPO8, NUP160, ZNF354C,
PRIMPOL, GON4L, SEC23IP, MIOS, TOP6BL, MED17, ZNF570, U2SURP, ATF6, NUP88, AC084219.2, TYW1, STRN3, PAPOLG, SUCO, ZFP69, CDK13, ZNF654, PRPF39, ZNF18, SMARCAD1, DESI2, TCEANC, R3HDM1, ZNF33B,
ZNF143, ZNF426, CANX, ZNF782, SLC4A1AP, GTF2H3, PALS1, WDR11, FBXO28, TBC1D31, MSL3, TP53BP1, FAM114A2, ARFIP1, ZNF326, USP45, SESTD1, DCAF1, ODR4, SLC35G1, IFT54, TANK, HBS1L, ZNF224, RABGEF1,
AP4E1, WDR47, DROSHA, ZNF197, KMT5B, DEPDC5, GPRASP3, DOP1A, USP40, GABPB1, POLE2, PAK3, CTD-2192J16.17, NSMCE2, ZNF184, ZNF346, TRAPPC13, INTS9, CAPRIN2, ZMYM4, BTBD8, TTC21A, MAK16, RLF, LARS1,
PAN3, AKAP10, RSL1D1, CBLL1, ANGEL2, DDX47, CEP19, COPS2, SPICE1, GDPD1, CRNKL1, CAMSAP2, CDK19, NCAPD3, CLINT1, PAXIP1, NUP58, ZSCAN29, PTPRA, ZW10, ZNF627, RBBP8, APPBP2, RAB22A, SOCS4,
PLS1, HEATR5B, SRPK2, MIER3, MORN1, UBR5, CHD8, MAP4K5, SCAF11, CNTRL, SLC35D1, MSANTD2, TMEM131L, CD2AP, POLR2B, UBE2K, FUBP1, HHAT, ZNF557, KRABD4, AASDH, CEP164, RMP64, SLC30A6, FARP2,
GART, UBE3C, ITSN1, ZNF670, COG6, THOC1, TXNRD3, BCLAF1, TFAM, EXOC5, TMTC3, DNAJC16, BLTP3B, SLC37A3, HAUS6, ZFYVE26, TSTD2, ZKSCAN4, ARNT, THRAP3, HACE1, RAPGEF6, PIBF1, MED1, PHF20

Transcription factor: ZNF45 (zinc finger protein 45)
